VIDOFLUDIMUS
Homo sapiens, DGIdb

Targets (6):
- DHODH (dihydroorotate dehydrogenase (quinone)): inhibitor; ChEMBL, GuideToPharmacology, TTD, TdgClinicalTrial
- IL17A (interleukin 17A): TdgClinicalTrial
- IL17B (interleukin 17B): TdgClinicalTrial
- IL17C (interleukin 17C): TdgClinicalTrial
- IL25 (interleukin 25): TdgClinicalTrial
- NR4A2 (nuclear receptor subfamily 4 group A member 2): agonist; GuideToPharmacology
